Pathway: Interleukin-18 signaling
Species: Rattus norvegicus
Database: Reactome, Enrichment Map gene sets
Identifier: R-RNO-9012546.1
Note: members projected from human orthologs

Genes (4):
Il18rap, Il18r1, Il18bp, Il18
